AIZL(WBbt:0003959)
Caenorhabditis elegans, WormEnrichr library Anatomic Associations WormBase 2018

Set type: genes associated with an anatomical structure

Genes (17):
acc-2, cam-1, cnb-1, coel-1, eat-4, flp-22, gtr-1, inx-19, kal-1, kin-29, lin-11, mod-1, npr-2, ntc-1, pkc-1, ser-2, tax-6
